Organism: Homo sapiens
Source: Enrichr library Rummagene kinases
Set type: gene sets mined from supplementary tables of open-access papers
Resource: https://rummagene.com/

Genes (25):
TMED3 LUC7L3 GORASP2 POLE3 CTNND1 THY1 CAND1 VDAC3 PCMT1 RPL23A DAP3 SUPT6H CSNK1A1 SNRPB ATXN10 CANX PSMB6 CDK16 TAPBP ESYT1 SRSF1 HINT1 G3BP2 ADH5 TXN

Gene set: PMC3470785-NIHMS377161-supplement-12.pdf-178-PTK2 PTK2
Study: PMC3470785
